Germ cells, Testicle
Mus musculus, singleCellBase

Subtypes: Leydig cells
Papers: Differential RA responsiveness directs formation of functionally distinct spermatogonial populations at the initiation of spermatogenesis in the Mouse | CDK2 kinase activity is a regulator of male germ cell fate | Characterization of germ cell differentiation in the male Mouse through single-cell RNA sequencing | Staged developmental mapping and X chromosome transcriptional dynamics during Mouse spermatogenesis
Tissue: Testicle

Markers, PMID 31023878 (4):
- Dazl (deleted in azoospermia-like)
- Sohlh1 (spermatogenesis and oogenesis specific basic helix-loop-helix 1)
- Rhox10 (reproductive homeobox 10)
- Id4 (inhibitor of DNA binding 4)

Markers, PMID 31582414 (1):
Ddx4

Markers, PMID 29695820 (3):
- Pgk1 (phosphoglycerate kinase 1)
- Uba1 (ubiquitin-like modifier activating enzyme 1)
- Zbtb16 (zinc finger and BTB domain containing 16)

Markers, PMID 30890697 (1):
Fabp3

Markers, PMID 30890697 (1):
NA

Markers, PMID 30890697 (1):
- NA

Markers, PMID 31582414 (1):
- Cyp11a1 (cytochrome P450, family 11, subfamily a, polypeptide 1)
